Compounds and their targets, Probes & Drugs
Organism: Homo sapiens

GSK2192730A: PDPK1 (biochemical pActivity 4.87); GRK2 (inhibitor; biochemical pActivity 5.76)
PS 48: PDPK1 (biochemical pActivity 5.0)
XANTHOHUMOL: PDPK1 (biochemical pActivity 5.18); TTR (biochemical pActivity 4.92); ALOX5 (cellular pActivity 5.61)
SU-6689: PDPK1 (biochemical pActivity 5.96); KDR (biochemical pActivity 7.0)
GSK2227430A: PDPK1 (biochemical pActivity 6.6)
PD083388: PDPK1 (biochemical pActivity 7.1)
PD005369: PDPK1 (biochemical pActivity 7.16)
BX-320: PDPK1 (biochemical pActivity 7.41); CDK2 (biochemical pActivity 5.82)
BX-517: PDPK1 (biochemical pActivity 8.22; cellular pActivity 7.0); AKT2 (biochemical pActivity 8.3); AKT1 (cellular pActivity 7.0)
BX-517: PDPK1 (biochemical pActivity 8.3)
KIN001-244: PDPK1 (biochemical pActivity 9.0)
RS1: PDPK1 (cellular pActivity 5.82)
AR-12: PDPK1 (inhibitor; biochemical pActivity 8.05; drug target)
PD195273: PDPK1 (inhibitor; covalent)
PD195568: PDPK1 (inhibitor; covalent)
DIETHAZINE: PDR5 (biochemical pActivity 4.99)
PTZ-256: PDR5 (biochemical pActivity 5.13)
FLUROCHLORIDONE: PDS (biochemical pActivity 6.1)
FLURTAMONE: PDS (biochemical pActivity 6.7)
Norflurazon: PDS (biochemical pActivity 7.52)
PD195581: PDX13 (substrate; covalent)
SB-733887: PDXK (inhibitor; biochemical pActivity 5.76)
SB-814597: PDXK (inhibitor; biochemical pActivity 5.81); MAPK10 (biochemical pActivity 6.0)
GSK1379715A: PDXK (inhibitor; biochemical pActivity 5.87)
PD151372: PDXS (covalent)
Ribose-5-phosphate: PDXS (substrate; covalent); PSUG (substrate; covalent); PDX13 (substrate; covalent)
PELI1-IN-1: PELI1 (biochemical pActivity 5.09)
Cefditoren: PENA (inhibitor); PBPA (inhibitor)
PD194047: PENP (inhibitor; covalent); BLAZ (inhibitor; covalent)
PD195438: PEP (inhibitor; covalent)
CQ31: PEPD (biochemical pActivity 6.17)
PHOSPHOENOLPYRUVATE: PEPD (biochemical pActivity 7.3)
PD096068: PEPN (biochemical pActivity 5.96)
WAY-229695: PER2 (biochemical pActivity 6.68; cellular pActivity 6.03); CRY1 (cellular pActivity 6.68); CRY2 (cellular pActivity 6.68)
PD193263: PETE (cross-linking agent; covalent)
BRD3444: PF3D7_0109800 (biochemical pActivity 6.18)
PfGSK3/PfPK6-IN-1: PF3D7_0312400 (biochemical pActivity 7.01)
WR99210: PF3D7_0417200 (biochemical pActivity 6.79); DHFR (biochemical pActivity 6.48)
compound VII [WO2021149692A1]: PF3D7_0615300 (biochemical pActivity 7.52)
compound 2h [PMID: 30664827]: PF3D7_0925700 (biochemical pActivity 8.28)
